# regulation of Golgi inheritance

Organism: Homo sapiens
Source: miEAA, miRPathDB GO Biological process mature

microRNAs (5):
hsa-miR-181a-5p hsa-miR-34a-5p hsa-miR-494-3p hsa-miR-550a-3p hsa-miR-9-3p
